Fatty Acid Omega Oxidation WP206
Homo sapiens, Enrichr library WikiPathway 2023 Human

Set type: genes taking part in a curated pathway
Resource: https://www.wikipathways.org/

Genes (17):
ADH1A, ADH1B, ADH1C, ADH4, ADH6, ADH7, ALDH1A1, ALDH2, CYP1A1, CYP1A2, CYP2A6, CYP2D6, CYP2E1, CYP3A4, CYP4A11, LOC107987478, LOC107987479
